# PMC2956082__F6

Organism: Homo sapiens
Source: Harmonizome dataset PFOCR Pathway Figure Associations 2023
Set type: pathway

Simple diagram of FTY720 action in the mitochondria mediated apoptotic pathway (Pathway Figure Optical Character Recognition, )

Genes (8):
BID CASP10 CASP3 CASP7 CASP8 CASP9 DIABLO XIAP

Study: PMC2956082
Link: https://pfocr.wikipathways.org/figures/PMC2956082__F6.html
